GO term: hydrolase activity, acting on ester bonds
Species: Drosophila melanogaster
Database: Gene Ontology annotations
Description: Catalysis of the hydrolysis of any ester bond.
Identifier: GO:0016788
Synonyms: esterase activity
Parent terms: is a hydrolase activity
Child terms with annotated genes: single-stranded DNA endonuclease activity (17); ribonuclease MRP activity (1); exonuclease activity (44); sulfuric ester hydrolase activity (8); lipase activity (92); thiolester hydrolase activity (20); DNA endonuclease activity, producing 5'-phosphomonoesters (11); DNA endonuclease activity, producing 3'-phosphomonoesters (5); RNA endonuclease activity producing 5'-phosphomonoesters, hydrolytic mechanism (18); double-stranded RNA-specific ribonuclease activity (3); phosphoric ester hydrolase activity (217); flap endonuclease activity (7); carboxylic ester hydrolase activity (137); N-acetyltaurine hydrolase activity (1); double-stranded DNA endonuclease activity (13)
Aspect: molecular function
Further genes annotated only to more specific terms: 429
Evidence codes: IBA biological aspect of ancestor; IDA direct assay; IEA electronic annotation; ISS sequence or structural similarity

Genes annotated directly (4):
- CG9119 (uncharacterized protein): enables, IBA; ISS PMID:16522806
- sturkopf (sturkopf): enables, IBA
- meep (meep): enables, IDA PMID:32998936; IBA
- PGAP3 (Post-GPI attachment to proteins 3): enables, ISS; IBA

Genes annotated directly: enables, IEA (37):
Apt1, CG11029, CG11406, CG11598, CG11600, CG11608, CG18284, CG18301, CG18302, CG18473, CG18530, CG2772, CG31089, CG31091, CG3308, CG3358, CG3635, CG42249, CG42271, CG4390, CG6753, CG7365, CG8093, cu, Fen1,
ldbr, Lip1, Lip2, Lip3, Lip4, mag, mus201, NT5E-2, pcm, PGAP1, tos, veil
